Compound: Carboxyamidotriazole
Species: Homo sapiens
Database: Probes & Drugs

Targets (7):
- CHRM5 (cholinergic receptor muscarinic 5): modulator
- CYP3A4 (cytochrome P450 family 3 subfamily A member 4): biochemical pActivity 5.5
- GALR3 (galanin receptor 3): cellular pActivity 6.52
- HIF1A (hypoxia inducible factor 1 subunit alpha): biochemical pActivity 5.5
- IL2 (interleukin 2): inhibitor
- LEF: biochemical pActivity 5.8
- NR2F2 (nuclear receptor subfamily 2 group F member 2): cellular pActivity 5.04
